Phenotype: resistance to chemicals: decreased (brefeldin A)
Species: Nakaseomyces glabratus CBS 138
Database: Candida Genome Database phenotype annotations
Parent terms: is a resistance to chemicals: decreased

Genes whose perturbation gives this phenotype (1):
- BRE5 (Bre5p): null, haploid, classical genetics PMID:30137659
